Organism: Homo sapiens
Source: miEAA, GO Annotations indirect mature

microRNAs (301):
hsa-miR-6770-5p, hsa-miR-7154-3p, hsa-miR-519c-3p, hsa-miR-4748, hsa-miR-4478, hsa-miR-371b-5p, hsa-miR-4292, hsa-miR-2467-3p, hsa-miR-4311, hsa-miR-2276-5p, hsa-miR-558, hsa-miR-4443, hsa-miR-766-5p, hsa-miR-4441, hsa-miR-7977, hsa-miR-7106-5p, hsa-miR-887-5p, hsa-miR-584-3p, hsa-miR-3202, hsa-miR-4434, hsa-miR-936, hsa-miR-3921, hsa-miR-512-5p, hsa-miR-192-5p, hsa-miR-372-5p,
hsa-miR-6799-5p, hsa-miR-6744-3p, hsa-miR-4653-5p, hsa-miR-6847-5p, hsa-miR-6883-5p, hsa-miR-6833-3p, hsa-miR-1908-3p, hsa-miR-140-3p, hsa-miR-548d-3p, hsa-miR-3681-3p, hsa-miR-548an, hsa-miR-545-3p, hsa-miR-124-3p, hsa-miR-3909, hsa-miR-1910-3p, hsa-miR-4425, hsa-miR-1286, hsa-miR-493-3p, hsa-miR-122-5p, hsa-miR-6754-5p, hsa-miR-6499-3p, hsa-miR-335-5p, hsa-miR-503-5p, hsa-miR-654-5p, hsa-miR-146a-5p,
hsa-miR-3973, hsa-miR-30c-1-3p, hsa-miR-142-3p, hsa-miR-6854-5p, hsa-miR-433-5p, hsa-miR-4782-5p, hsa-miR-520d-5p, hsa-miR-519d-3p, hsa-miR-759, hsa-miR-125a-3p, hsa-miR-4487, hsa-miR-1297, hsa-miR-4662b, hsa-miR-6715a-3p, hsa-miR-548au-3p, hsa-miR-23b-3p, hsa-miR-101-3p, hsa-miR-24-3p, hsa-miR-744-5p, hsa-miR-423-3p, hsa-miR-6511a-5p, hsa-miR-4632-3p, hsa-miR-4755-3p, hsa-miR-4739, hsa-miR-1199-5p,
hsa-miR-1268b, hsa-miR-3125, hsa-miR-7159-3p, hsa-miR-4789-5p, hsa-miR-5000-5p, hsa-miR-940, hsa-miR-193a-3p, hsa-miR-1185-5p, hsa-miR-1260b, hsa-miR-106b-5p, hsa-miR-6749-3p, hsa-miR-4768-3p, hsa-miR-541-3p, hsa-miR-4766-5p, hsa-miR-1268a, hsa-miR-1287-3p, hsa-miR-216b-5p, hsa-miR-6507-5p, hsa-miR-139-5p, hsa-miR-144-3p, hsa-miR-6779-5p, hsa-miR-5089-3p, hsa-miR-3157-5p, hsa-miR-942-5p, hsa-miR-181a-5p,
hsa-miR-4516, hsa-miR-663a, hsa-miR-181c-5p, hsa-miR-4647, hsa-miR-6515-5p, hsa-miR-520g-3p, hsa-miR-6791-5p, hsa-miR-9-5p, hsa-miR-548ac, hsa-miR-378a-3p, hsa-miR-371a-5p, hsa-miR-6880-3p, hsa-miR-3916, hsa-miR-4270, hsa-miR-605-3p, hsa-miR-3617-3p, hsa-miR-218-5p, hsa-miR-4277, hsa-miR-510-5p, hsa-miR-6884-5p, hsa-miR-661, hsa-miR-3689a-3p, hsa-miR-4694-5p, hsa-miR-6780a-5p, hsa-miR-665,
hsa-miR-193b-3p, hsa-miR-548h-3p, hsa-miR-4286, hsa-miR-520h, hsa-miR-7160-5p, hsa-miR-514b-5p, hsa-miR-8057, hsa-miR-548m, hsa-miR-5004-5p, hsa-miR-4643, hsa-miR-466, hsa-miR-765, hsa-miR-130b-3p, hsa-miR-519b-3p, hsa-miR-3670, hsa-miR-6770-3p, hsa-miR-16-1-3p, hsa-miR-4731-3p, hsa-miR-4325, hsa-miR-6854-3p, hsa-miR-3679-5p, hsa-miR-6874-3p, hsa-miR-31-5p, hsa-miR-449b-3p, hsa-miR-6758-5p,
hsa-miR-8085, hsa-miR-1199-3p, hsa-miR-616-5p, hsa-miR-655-5p, hsa-miR-1273h-5p, hsa-miR-4722-5p, hsa-miR-20b-5p, hsa-miR-5703, hsa-miR-1178-3p, hsa-miR-3928-5p, hsa-miR-4756-5p, hsa-miR-296-5p, hsa-miR-3612, hsa-miR-106a-5p, hsa-miR-642a-5p, hsa-miR-513c-5p, hsa-miR-5706, hsa-miR-4649-3p, hsa-miR-4464, hsa-miR-4482-3p, hsa-miR-4762-5p, hsa-miR-320e, hsa-let-7b-5p, hsa-miR-6731-5p, hsa-miR-5011-5p,
hsa-miR-516b-5p, hsa-miR-6086, hsa-miR-575, hsa-miR-4801, hsa-miR-331-5p, hsa-miR-4676-5p, hsa-miR-764, hsa-miR-4695-5p, hsa-miR-1277-5p, hsa-miR-6893-5p, hsa-miR-4691-3p, hsa-miR-1827, hsa-miR-27b-3p, hsa-miR-875-3p, hsa-miR-3664-3p, hsa-miR-181b-5p, hsa-miR-4789-3p, hsa-miR-4257, hsa-miR-143-3p, hsa-miR-511-5p, hsa-miR-650, hsa-miR-6078, hsa-miR-526b-3p, hsa-miR-5690, hsa-miR-4635,
hsa-miR-4524a-3p, hsa-miR-6894-5p, hsa-miR-3163, hsa-miR-7843-3p, hsa-miR-3689c, hsa-miR-6751-3p, hsa-miR-1306-3p, hsa-miR-548ap-3p, hsa-miR-585-3p, hsa-miR-1299, hsa-miR-26b-5p, hsa-miR-6856-5p, hsa-miR-149-3p, hsa-miR-5186, hsa-miR-615-3p, hsa-miR-127-5p, hsa-miR-6886-3p, hsa-miR-6807-5p, hsa-miR-99a-5p, hsa-miR-6892-3p, hsa-miR-4999-3p, hsa-miR-548p, hsa-miR-3929, hsa-miR-219a-5p, hsa-miR-548aa,
hsa-miR-96-5p, hsa-miR-181d-5p, hsa-miR-4753-3p, hsa-miR-92a-3p, hsa-miR-3658, hsa-miR-4467, hsa-miR-3613-3p, hsa-miR-455-3p, hsa-miR-7845-5p, hsa-miR-6845-3p, hsa-miR-98-5p, hsa-miR-17-5p, hsa-miR-1303, hsa-miR-4768-5p, hsa-miR-485-5p, hsa-miR-27a-3p, hsa-miR-5006-5p, hsa-miR-548z, hsa-miR-30b-3p, hsa-miR-196b-3p, hsa-miR-130b-5p, hsa-miR-4728-5p, hsa-miR-30c-2-3p, hsa-miR-6786-5p, hsa-miR-331-3p,
hsa-miR-548t-3p, hsa-let-7c-5p, hsa-miR-6128, hsa-miR-4252, hsa-miR-1321, hsa-miR-3192-5p, hsa-miR-99b-5p, hsa-miR-377-5p, hsa-miR-4284, hsa-miR-1237-3p, hsa-miR-524-5p, hsa-miR-4433a-3p, hsa-miR-548bb-3p, hsa-miR-1247-3p, hsa-miR-4797-5p, hsa-miR-548e-5p, hsa-miR-33a-5p, hsa-miR-215-5p, hsa-miR-3689b-3p, hsa-miR-224-5p, hsa-miR-6859-5p, hsa-miR-5571-5p, hsa-miR-373-5p, hsa-miR-6785-5p, hsa-miR-4303,
hsa-miR-6808-5p, hsa-miR-4757-5p, hsa-miR-4678, hsa-let-7a-5p, hsa-miR-148b-5p, hsa-miR-6852-3p, hsa-miR-519a-3p, hsa-miR-128-3p, hsa-miR-6516-5p, hsa-miR-20a-5p, hsa-miR-4426, hsa-miR-6878-5p, hsa-miR-877-3p, hsa-miR-4469, hsa-let-7c-3p, hsa-miR-10b-5p, hsa-miR-6873-3p, hsa-miR-3160-3p, hsa-miR-100-5p, hsa-miR-6806-3p, hsa-miR-4533, hsa-miR-877-5p, hsa-miR-6788-5p, hsa-miR-3934-5p, hsa-miR-93-5p,
hsa-miR-216a-3p

microRNA set: regulation of MAP kinase activity (GO:0043405)
